# Charcot-Marie-Tooth disease recessive intermediate B

Organism: Rattus norvegicus
Source: Alliance of Genome Resources disease annotations
Evidence codes: IEA electronic annotation

A Charcot-Marie-Tooth disease intermediate type that has material basis in compound heterozygous mutation in the KARS gene on chromosome 16q23.

Associated genes (1):
- Kars1 (lysyl-tRNA synthetase 1): implicated via orthology, IEA based on KARS1 (Hsa), KRS1 (Sce)

Identifier: DOID:0110204
Synonyms: autosomal recessive intermediate Charcot-Marie-Tooth disease type B; Charcot-Marie-Tooth neuropathy recessive intermediate B; CMTRIB; RI-CMTB
Parent terms: is a Charcot-Marie-Tooth disease intermediate type; is a autosomal recessive disease
